Organism: Homo sapiens
Source: Harmonizome dataset GAD Gene-Disease Associations
Set type: disease
Association: gene-disease associations curated from genetic association studies
Measurement: genetic association by data aggregation from genome-wide association and other genetic association studies

Genes (67):
HLA-DRB1, CYP3A4, CCL3L1, DEFB108B, DEFB103A, HCP5, CX3CL1, APOBEC3B, SLC11A1, KIR3DS1, POLR1H, IL18, HLA-A, APH1B, IL4, CCR5, DEFB104A, DEFA5, CYP2B6, CYP2E1, HLA-DRB3, DEFA6, DEFA4, CX3CR1, CXCR4,
ABCB1, IL12B, IL4R, HP, DEFB105A, GSTM1, IL1A, TLR8, PPIA, RNF39, DEFB106A, CLEC4M, CCR2, ACKR1, IL10, KIR3DL1, DEFB1, GSTT1, HLA-C, CCL3, HLA-DRB4, DEFB107B, APOE, TLR7, CYP3A5,
MBL2, CCL5, DEFA7P, DEFA3, FKBP5, CD209, CYP1A1, NR1I2, TLR4, TNF, CXCL12, TLR9, HLA-B, CYP2D6, HLA-DRB5, TLR2, CYP2A6

Gene set: hiv infections
